inositol diphosphate tetrakisphosphate diphosphatase activity
Homo sapiens, Gene Ontology annotations

Catalysis of the reaction: diphospho-1D-myo-inositol tetrakisphosphate + H2O = 1D-myo-inositol pentakisphosphate + phosphate.

Identifier: GO:0052840
Parent terms: is a diphosphoinositol-polyphosphate diphosphatase activity
Child terms with annotated genes: inositol-5-diphosphate-1,3,4,6-tetrakisphosphate diphosphatase activity (1)
Aspect: molecular function
Evidence codes: IDA direct assay; IMP mutant phenotype

Genes annotated directly (1):
- NUDT3 (nudix hydrolase 3): enables, IMP PMID:10585413; IDA PMID:34788624; IDA PMID:9822604

Further genes annotated to more specific terms (1):
NUDT4
